Organism: Homo sapiens
Source: Probes & Drugs

Targets (13):
- ADRA1A (adrenoceptor alpha 1A): biochemical pActivity 6.19
- ADRA1B (adrenoceptor alpha 1B): biochemical pActivity 6.19
- ADRA1D (adrenoceptor alpha 1D): biochemical pActivity 6.19
- DRD2 (dopamine receptor D2): biochemical pActivity 6.8; cellular pActivity 6.56
- DRD3 (dopamine receptor D3): antagonist; biochemical pActivity 8.8; cellular pActivity 8.7
- DRD4 (dopamine receptor D4): cellular pActivity 5.43
- HTR1A (5-hydroxytryptamine receptor 1A): biochemical pActivity 5.69
- HTR2A (5-hydroxytryptamine receptor 2A): biochemical pActivity 6.17
- HTR2B (5-hydroxytryptamine receptor 2B): biochemical pActivity 6.65
- HTR2C (5-hydroxytryptamine receptor 2C): biochemical pActivity 6.39
- KMT2A (lysine methyltransferase 2A): biochemical pActivity 4.45
- MEN1 (menin 1): biochemical pActivity 4.45
- RORC (RAR related orphan receptor C): biochemical pActivity 5.65

Compound: NGB2904
